type II interferon-mediated signaling pathway
Macaca mulatta, Gene Ontology annotations

The series of molecular signals initiated by interferon-gamma binding to its receptor on the surface of a target cell, and ending with the regulation of a downstream cellular process, e.g. transcription. Interferon gamma is the only member of the type II interferon found so far.

Identifier: GO:0060333
Synonyms: gamma-interferon-mediated signaling pathway; immune interferon signaling pathway; interferon-gamma-mediated signaling pathway; interferon-gamma-mediated signalling pathway; type II IFN-mediated signaling pathway
Parent terms: is a interferon-mediated signaling pathway; part of cellular response to type II interferon
Aspect: biological process
Evidence codes: IBA biological aspect of ancestor; IEA electronic annotation; ISS sequence or structural similarity

Genes annotated directly (10):
- IFNG (interferon gamma): involved in, IBA; IEA
- IFNGR1 (interferon gamma receptor 1): involved in, IEA
- IRF1 (interferon regulatory factor 1): involved in, IEA
- JAK1 (Janus kinase 1): involved in, IBA; IEA
- JAK2 (Janus kinase 2): involved in, IBA
- JAK3 (Janus kinase 3): involved in, IBA
- LOC114669853: involved in, IBA
- STAT1 (signal transducer and activator of transcription 1): involved in, IEA; ISS
- TP53 (tumor protein p53): involved in, IEA
- TYK2 (tyrosine kinase 2): involved in, IBA; IEA
